Organism: Homo sapiens
Source: Harmonizome dataset GeneRIF Biological Term Annotations
Set type: biological term
Association: gene-biological term associations from literature-supported statements describing functions of genes
Measurement: association by literature curation

Genes (9):
BDNF, COMT, ESR1, IGF1, LEP, MAOA, SLC6A4, TFAP2B, TPH1

Set: dysphoric
